# ASCL1 (achaete-scute family bHLH transcription factor 1)

Organism: Homo sapiens
Source: ChEA3, GTEx co-expression library
Content: the 300 genes whose expression follows the factor's most closely across GTEx samples

Co-expressed genes (300):
HFM1, POMC, NPTX2, GAL, PHF21B, GHSR, TMEM61, NNAT, ASIC4, SCG5, CHST8, TBX19, PCSK1N, HES6, ZFR2, TMEM179, LMX1A, DSCAM, RIMBP2, INSM1, COL9A2, NALF1, CRMP1, RAB3B, ZSCAN1,
RHBDD2, NLRP1, MAP6, BAIAP3, KNDC1, MIAT, UNC79, P4HTM, KSR2, OR10G3, ATP6V0E2-AS1, TNK2, CELF3, FBXO2, BRD3OS, LINC01776, TTC3, CRHR1, PHACTR3, NAT16, GNB3, SGSM2, ZNF667, PAXBP1-AS1, TMIE,
CHD5, AVPR1B, ZBTB8B, LINC01201, ATAT1, NAT14, ABCC8, LINC00665, PTN, WDR17, CPT1C, IFT27, LINC00237, PRL, BEX1, REC8, KCNH8, SLC4A8, LINC01586, MANEAL, SYT17, TTBK1, PTPRN, LINC01574, SEZ6L2,
NSG1, TMEM63C, GPR19, ARFGAP1, LINC00632, PRR36, PRRT3, JAKMIP3, TCEAL2, PLD3, KIF1A, PODXL2, KCNH6, SIX6, FBXO16, IGSF1, BEX2, C1orf122, LHX3, CDIP1, GPR61, SCG3, ABHD10, NUDT14, DLL3,
TMEM198, GNAZ, MORN4, NOL4, HTATSF1, RUNDC3A, ATP8A2, SLC22A17, COL22A1, MSI1, DSCAML1, GCK, MIR7-3HG, UNC13A, TRPC3, TUB, NYAP1, BAALC-AS2, CDK5R2, TCEAL6, SYNGAP1, ATP13A2, CUTA, RTBDN, GDAP1,
AMPD2, SARAF, STX1A, GNAS, DZIP3, LRRC4B, LRP2BP, CPEB1-AS1, HARS1, TERF2IP, ASPHD1, NACAD, ZNF667-AS1, CPNE7, RUFY3, C18orf32, PTPRN2, NEUROD4, SMIM18, AP3B2, FAM171B, SYT5, TNR, NIM1K, JAKMIP2,
POU1F1, SSBP4, RAB39B, MED29, MRFAP1, ATCAY, GPR173, KCNH3, HAGHL, BRF1, SCG2, DENND6B, BRSK1, AHI1, ATG13, EIPR1, ADGRB3, C2CD4A, BAALC, HSD11B1L, ARL3, KIF3A, GDI1, GNAO1, FAM169A,
LYPD1, CTNND2, SYT14, USP11, BCAN, ARHGAP36, CRB1, CSTPP1, PPFIA3, REEP2, VWA7, OLIG1, ATP6V0A1, CHLSN, RNFT2, CFC1, SLC7A14, CA8, METRN, STOX1, FAM107A, FBLL1, GNG4, MAPK10, CPE,
ATP6V0E2, FAM181B, NRSN2, LINC02282, YWHAE, RIIAD1, NSMF, PPP1R37, ABAT, EMC10, OLIG2, RTL5, ASTN1, DNER, TMA7, ABCB9, MSI2, TRO, LINC00269, NRCAM, ASB3, CPEB1, LRRTM3, MAGEF1, DRD2,
NRSN1, NPAS3, GDF1, FAM171A2, B4GALNT4, BRINP2, SCD5, AGAP3, BEX5, PLEKHB1, CTNNA2, HACD3, PCDH9, RASD1, MAPRE3, BEX4, RALGDS, LINC01494, PLEKHA6, DCLK2, ZNF540, IGIP, DISP3, CACNG7, PAAF1,
STMN3, CSRNP3, APLP1, AMZ1, PHYHIPL, B3GAT3, RADX, PPP1R26, DCAKD, CDH20, MT3, SHTN1, FBXL15, JPH4, BSCL2, ICA1L, ADGRD2, SH3GLB2, COL11A2, CXXC4, ADGRB1, CELSR3, FOXO6, TMEM130, CSPG5,
NICOL1, DGKZ, TSPOAP1, POU3F3, TCEAL5, RIMS4, GABRB3, POU3F2, LHFPL3, NAALAD2, MEAF6, GPR50-AS1, ENKUR, PPP2R2C, PTPRZ1, STOX2, DNAL1, APC2, EVL, MAPK8IP1, FFAR4, CLIP2, MCF2L2, MAPK8IP2, SCN3B
